# GOMF_FRUCTOSE_TRANSMEMBRANE_TRANSPORTER_ACTIVITY

Organism: Mus musculus
Source: MSigDB 2026.2.Mm, GO molecular function

fructose transmembrane transporter activity

Members (6):
- Slc2a9 (solute carrier family 2 (facilitated glucose transporter), member 9)
- Slc5a10 (solute carrier family 5 (sodium/glucose cotransporter), member 10)
- Slc2a8 (solute carrier family 2, (facilitated glucose transporter), member 8)
- Slc2a7 (solute carrier family 2 (facilitated glucose transporter), member 7)
- Slc2a2 (solute carrier family 2 (facilitated glucose transporter), member 2)
- Slc2a5 (solute carrier family 2 (facilitated glucose transporter), member 5)

Exact source: GO:0005353
